Organism: Drosophila melanogaster
Source: Alliance of Genome Resources disease annotations
Evidence codes: IEA electronic annotation

Associated genes (5):
- Cortactin (cortactin): marker via orthology, IEA based on CTTN (Hsa)
- hyd (hyperplastic discs): marker via orthology, IEA based on UBR5 (Hsa)
- Lpt (Lost PHDs of trr): marker via orthology, IEA based on KMT2C (Hsa)
- Traf6 (TNF-receptor-associated factor 6): marker via orthology, IEA based on TRAF6 (Hsa)
- XRCC1 (XRCC1): implicated via orthology, IEA based on XRCC1 (Hsa)

Further genes annotated to more specific terms (14):
Mlh1, Gpxl, CatB, Dif, spel1, sl, dl, Egfr, slp1, Cat, hyx, CG7497, ry, Mkk4

Disease: laryngeal carcinoma
A larynx cancer that has material basis in epithelial cells.
Identifier: DOID:2600
Synonyms: carcinoma of larynx
Parent terms: is a larynx cancer; is a carcinoma
Child terms with annotated genes: laryngeal squamous cell carcinoma (15)
